Organism: Homo sapiens
Source: Harmonizome dataset GeneRIF Biological Term Annotations
Set type: biological term
Association: gene-biological term associations from literature-supported statements describing functions of genes
Measurement: association by literature curation

Genes (12):
- CD209 (CD209 molecule)
- CSF1 (colony stimulating factor 1)
- FES (FES proto-oncogene, tyrosine kinase)
- FLVCR1 (FLVCR choline and heme transporter 1)
- FURIN (furin, paired basic amino acid cleaving enzyme)
- GLB1 (galactosidase beta 1)
- IL34 (interleukin 34)
- NFKB1 (nuclear factor kappa B subunit 1)
- SAMHD1 (SAM and HD domain containing deoxynucleoside triphosphate triphosphohydrolase 1)
- TFRC (transferrin receptor)
- TLR3 (toll like receptor 3)
- XPO1 (exportin 1)

Set: feline
